Gene list: Pseudocholinesterase Measurement
Species: Homo sapiens
Database: Harmonizome dataset DisGeNET Gene-Phenotype Associations
Link: https://www.disgenet.org/browser/0/1/0/C1168443
Set type: phenotype
Association: gene-phenotype associations curated from genetic association studies
Measurement: genetic association by data aggregation from genome-wide association and other genetic association studies

Genes (35):
NBEAL1, MEPE, C12orf43, HNF1A, RNF214, HFE, PCSK7, TOMM40, ABI2, GCKR, ZPR1, ALDH1A2, NECTIN2, IL1RAPL1, TAGLN, LDLR, RNPEP, APOB, OASL, CYP20A1, BCHE, SLC17A4, BACE1, RAPH1, WDR12,
NKAIN4, APOA5, LPL, APOC4, SLC2A9, ICA1L, CELSR2, ABO, CARF, CETP
